Organism: Homo sapiens
Source: Harmonizome dataset HuGE Navigator Gene-Phenotype Associations
Set type: phenotype
Association: gene-phenotype associations by automated GWAS curation
Measurement: genetic association by text-mining

Genes (51):
EGFR HAL ERCC5 TGFBR2 IL4 CYP1B1 CDH1 BRAF NF2 NPM1 CCND1 CDKN2A MDC1 BRCA2 TP53BP1 OGG1 MC1R ERCC2 CASP8 TGFB1 GSTM1 TP53 IFNG RAD50 WRN
CYP3A4 FOXE1 ATM IL10 GSTT1 NFKB1 IL1A SIRT1 NBN CHEK2 IL1B IL12B FLT3 XRCC5 KRAS PTEN PRKDC BRCA1 XRCC1 XRCC3 MTF1 NOS2 HRAS IL6 MRE11
NFKBIE

Gene set: Neoplasms, Radiation-Induced
